# hereditary spastic paraplegia 13

Organism: Saccharomyces cerevisiae S288C
Source: Alliance of Genome Resources disease annotations
Evidence codes: IEA electronic annotation

A hereditary spastic paraplegia that is characterized by a pure form of the disease with late onset and has material basis in mutation in the HSPD1 gene on chromosome 2q33.

Associated genes (1):
- HSP60 (chaperone ATPase HSP60): implicated via orthology, IEA based on HSPD1 (Hsa), Hspd1 (Mmu)

Identifier: DOID:0110766
Synonyms: autosomal dominant spastic paraplegia 13; SPG13
Parent terms: is a autosomal dominant disease; is a hereditary spastic paraplegia
